Organism: Arabidopsis thaliana
Source: Gene Ontology annotations
Aspect: biological process
Evidence codes: IBA biological aspect of ancestor; IMP mutant phenotype; ISS sequence or structural similarity

Genes annotated directly (8):
- AT1G12300 (Tetratricopeptide repeat (TPR)-like superfamily protein): acts upstream of or within, IMP PMID:27122350
- AT5G46920 (Intron maturase, type II family protein): involved in, IMP PMID:19946041; ISS; IBA
- nMAT1 (Intron maturase, type II family protein): involved in, IMP PMID:16621844; IBA
- AT1G74350 (Intron maturase, type II family protein): involved in, IMP PMID:24506473; ISS
- GR-RBP2 (glycine-rich RNA-binding protein 2): involved in, IMP PMID:28549172
- EMB2794 (Tetratricopeptide repeat (TPR)-like superfamily protein): involved in, IMP PMID:32163154
- MTSSB (mitochondrially targeted single-stranded DNA binding protein): acts upstream of or within, IMP PMID:34185867
- AT5G04050 (RNA-directed DNA polymerase (reverse transcriptase)): involved in, ISS

Further genes annotated to more specific terms (4):
AT1G62910, AT4G15640, AT2G28050, AT4G28010

GO term: mitochondrial mRNA processing
Steps involved in processing precursor RNAs arising from transcription of operons in the mitochondrial genome into mature mRNAs.
Identifier: GO:0090615
Parent terms: is a mitochondrial RNA metabolic process; is a mitochondrial RNA processing; is a mRNA processing
Child terms with annotated genes: mitochondrial mRNA 5'-end processing (4)
